Disease: sick sinus syndrome
Species: Xenopus laevis
Database: Alliance of Genome Resources disease annotations
Description: A condition caused by dysfunctions related to the SINOATRIAL NODE including impulse generation (CARDIAC SINUS ARREST) and impulse conduction (SINOATRIAL EXIT BLOCK). It is characterized by persistent BRADYCARDIA, chronic ATRIAL FIBRILLATION, and failure to resume sinus rhythm following CARDIOVERSION. This syndrome can be congenital or acquired, particularly after surgical correction for heart defects.
Identifier: DOID:13884
Synonyms: Sick Sinus Node Syndrome; Sinus Node Disease; Sinus Node Diseases; sinus node dysfunction; sinus node infection
Parent terms: is a sinoatrial node disease; is a syndrome; is a Sinus Arrhythmia; is a Heart Block
Evidence codes: IEA electronic annotation

Associated genes (10):
- agt.L (angiotensinogen L homeolog): implicated via orthology, IEA based on AGT (Hsa)
- agt.S (angiotensinogen S homeolog): implicated via orthology, IEA based on AGT (Hsa)
- ank2.L (ankyrin 2, neuronal L homeolog): implicated via orthology, IEA based on ANK2 (Hsa)
- ank2.S (ankyrin 2, neuronal S homeolog): implicated via orthology, IEA based on ANK2 (Hsa)
- hcn4.L (hyperpolarization activated cyclic nucleotide gated potassium channel 4 L homeolog): implicated via orthology, IEA based on HCN4 (Hsa)
- hcn4.S (hyperpolarization activated cyclic nucleotide gated potassium channel 4 S homeolog): implicated via orthology, IEA based on HCN4 (Hsa)
- myh6.L (myosin, heavy chain 6, cardiac muscle, alpha L homeolog): implicated via orthology, IEA based on MYH6 (Hsa)
- myh6.S (myosin, heavy chain 6, cardiac muscle, alpha S homeolog): implicated via orthology, IEA based on MYH6 (Hsa)
- scn5a.L (sodium channel, voltage gated, type V alpha subunit L homeolog): implicated via orthology, IEA based on SCN5A (Hsa)
- scn5a.S (sodium channel, voltage gated, type V alpha subunit S homeolog): implicated via orthology, IEA based on SCN5A (Hsa)
